# PMC8072346-datasheet1.xlsx-ST12-Supplementary Table 12 Clinical Trials Related To Breast Cancer Driver Proteins KLF6

Organism: Homo sapiens
Source: Enrichr library Rummagene transcription factors
Set type: gene sets mined from supplementary tables of open-access papers
Resource: https://rummagene.com/

Genes (19):
- MTOR (mechanistic target of rapamycin kinase)
- JAK2 (Janus kinase 2)
- EGFR (epidermal growth factor receptor)
- PIK3CA (phosphatidylinositol-4,5-bisphosphate 3-kinase catalytic subunit alpha)
- HSP90AA4P (heat shock protein 90 alpha family class A member 4, pseudogene)
- ERBB4 (erb-b2 receptor tyrosine kinase 4)
- ERBB2 (erb-b2 receptor tyrosine kinase 2)
- POLD1 (DNA polymerase delta 1, catalytic subunit)
- EPHA3 (EPH receptor A3)
- ESR1 (estrogen receptor 1)
- AKT1 (AKT serine/threonine kinase 1)
- ERBB3 (erb-b2 receptor tyrosine kinase 3)
- GRIN2A (glutamate ionotropic receptor NMDA type subunit 2A)
- FGFR2 (fibroblast growth factor receptor 2)
- HSP90AA1 (heat shock protein 90 alpha family class A member 1)
- PIK3R1 (phosphoinositide-3-kinase regulatory subunit 1)
- CACNA1D (calcium voltage-gated channel subunit alpha1 D)
- PDGFRB (platelet derived growth factor receptor beta)
- BRAF (B-Raf proto-oncogene, serine/threonine kinase)

Study: PMC8072346
